charged
Homo sapiens, Harmonizome dataset GeneRIF Biological Term Annotations

Set type: biological term
Association: gene-biological term associations from literature-supported statements describing functions of genes
Measurement: association by literature curation

Genes (147):
- ABCC1 (ATP binding cassette subfamily C member 1 (ABCC1 blood group))
- ACE2 (angiotensin converting enzyme 2)
- ACTN1 (actinin alpha 1)
- ADA (adenosine deaminase)
- AGER (advanced glycosylation end-product specific receptor)
- ANKK1 (ankyrin repeat and kinase domain containing 1)
- ANXA5 (annexin A5)
- APC (APC regulator of Wnt signaling pathway)
- APOBEC3G (apolipoprotein B mRNA editing enzyme catalytic subunit 3G)
- APOE (apolipoprotein E)
- APOH (apolipoprotein H)
- APP (amyloid beta precursor protein)
- ARG1 (arginase 1)
- ARHGAP31 (Rho GTPase activating protein 31)
- ARHGEF11 (Rho guanine nucleotide exchange factor 11)
- ARRB2 (arrestin beta 2)
- AZGP1 (alpha-2-glycoprotein 1, zinc-binding)
- BAIAP2 (BAR/IMD domain containing adaptor protein 2)
- BLVRB (biliverdin reductase B)
- BRD1 (bromodomain containing 1)
- BRD2 (bromodomain containing 2)
- C1QA (complement C1q A chain)
- C1QB (complement C1q B chain)
- C1QC (complement C1q C chain)
- C1S (complement C1s)
- CAMP (cathelicidin antimicrobial peptide)
- CBL (Cbl proto-oncogene)
- CCNT1 (cyclin T1)
- CD55 (CD55 molecule (Cromer blood group))
- CDC34 (cell division cycle 34, ubiquitin conjugating enzyme)
- CDKN1B (cyclin dependent kinase inhibitor 1B)
- CENPS (centromere protein S)
- CFI (complement factor I)
- CFTR (CF transmembrane conductance regulator)
- CHMP3 (charged multivesicular body protein 3)
- CLIC1 (CLIC family member 1)
- CMA1 (chymase 1)
- CNR1 (cannabinoid receptor 1)
- COL1A1 (collagen type I alpha 1 chain)
- COL25A1 (collagen type XXV alpha 1 chain)
- CRHR1 (corticotropin releasing hormone receptor 1)
- CRP (C-reactive protein)
- CRYAA (crystallin alpha A)
- CX3CR1 (C-X3-C motif chemokine receptor 1)
- CXCL12 (C-X-C motif chemokine ligand 12)
- CXCR4 (C-X-C motif chemokine receptor 4)
- DEFB103B (defensin beta 103B)
- DGKG (diacylglycerol kinase gamma)
- DPP4 (dipeptidyl peptidase 4)
- DRD2 (dopamine receptor D2)
- EEF1A1 (eukaryotic translation elongation factor 1 alpha 1)
- ELN (elastin)
- F10 (coagulation factor X)
- F5 (coagulation factor V)
- F8 (coagulation factor VIII)
- GABRA1 (gamma-aminobutyric acid type A receptor subunit alpha1)
- GJA1 (gap junction protein alpha 1)
- GJA3 (gap junction protein alpha 3)
- GJB2 (gap junction protein beta 2)
- GJB6 (gap junction protein beta 6)
- GJD2 (gap junction protein delta 2)
- GLRA1 (glycine receptor alpha 1)
- GLTP (glycolipid transfer protein)
- GP1BA (glycoprotein Ib platelet subunit alpha)
- GRM3 (glutamate metabotropic receptor 3)
- HEXIM1 (HEXIM P-TEFb complex subunit 1)
- HIP1 (huntingtin interacting protein 1)
- HLA-A (major histocompatibility complex, class I, A)
- HLCS (holocarboxylase synthetase)
- HRAS (HRas proto-oncogene, GTPase)
- HSP90AA1 (heat shock protein 90 alpha family class A member 1)
- IAPP (islet amyloid polypeptide)
- IGBP1 (immunoglobulin binding protein 1)
- IGF2R (insulin like growth factor 2 receptor)
- IL15 (interleukin 15)
- IL15RA (interleukin 15 receptor subunit alpha)
- IL5RA (interleukin 5 receptor subunit alpha)
- INS (insulin)
- INSL5 (insulin like 5)
- IST1 (IST1 factor associated with ESCRT-III)
- KCNH2 (potassium voltage-gated channel subfamily H member 2)
- KIN (Kin17 DNA and RNA binding protein)
- LCAT (lecithin-cholesterol acyltransferase)
- LTF (lactotransferrin)
- MAP1LC3A (microtubule associated protein 1 light chain 3 alpha)
- MAP2 (microtubule associated protein 2)
- MCOLN3 (mucolipin TRP cation channel 3)
- MDC1 (mediator of DNA damage checkpoint 1)
- MMP9 (matrix metallopeptidase 9)
- NCR2 (natural cytotoxicity triggering receptor 2)
- NOS2 (nitric oxide synthase 2)
- NUMB (NUMB endocytic adaptor protein)
- OCLN (occludin)
- OTUB1 (OTU deubiquitinase, ubiquitin aldehyde binding 1)
- PADI2 (peptidyl arginine deiminase 2)
- PCSK1 (proprotein convertase subtilisin/kexin type 1)
- PCSK9 (proprotein convertase subtilisin/kexin type 9)
- PDCD5 (programmed cell death 5)
- PDPK1 (3-phosphoinositide dependent protein kinase 1)
- PECAM1 (platelet and endothelial cell adhesion molecule 1)
- PLAU (plasminogen activator, urokinase)
- PLAUR (plasminogen activator, urokinase receptor)
- PLG (plasminogen)
- PPP2CA (protein phosphatase 2 catalytic subunit alpha)
- PRNP (prion protein (Kanno blood group))
- PTGIR (prostaglandin I2 receptor)
- RBBP4 (RB binding protein 4, chromatin remodeling factor)
- RBM25 (RNA binding motif protein 25)
- RLN1 (relaxin 1)
- RN7SK (RNA component of 7SK nuclear ribonucleoprotein)
- RYR1 (ryanodine receptor 1)
- SCN4A (sodium voltage-gated channel alpha subunit 4)
- SERPING1 (serpin family G member 1)
- SFTPC (surfactant protein C)
- SKP2 (S-phase kinase associated protein 2)
- SLC11A2 (solute carrier family 11 member 2)
- SLC15A1 (solute carrier family 15 member 1)
- SLC26A4 (solute carrier family 26 member 4)
- SLC4A4 (solute carrier family 4 member 4)
- SLC5A5 (solute carrier family 5 member 5)
- SLC9A1 (solute carrier family 9 member A1)
- SNCA (synuclein alpha)
- STRA13
- STT3A (STT3 oligosaccharyltransferase complex catalytic subunit A)
- STT3B (STT3 oligosaccharyltransferase complex catalytic subunit B)
- SUOX (sulfite oxidase)
- TBCC (tubulin folding cofactor C)
- TF (transferrin)
- TH (tyrosine hydroxylase)
- THBS1 (thrombospondin 1)
- TLR9 (toll like receptor 9)
- TOP2A (DNA topoisomerase II alpha)
- TP53 (tumor protein p53)
- TRNT1 (tRNA nucleotidyl transferase 1)
- TRPA1 (transient receptor potential cation channel subfamily A member 1)
- TRPM2 (transient receptor potential cation channel subfamily M member 2)
- TRPV1 (transient receptor potential cation channel subfamily V member 1)
- TTPA (alpha tocopherol transfer protein)
- UBE2L3 (ubiquitin conjugating enzyme E2 L3)
- UBE2N (ubiquitin conjugating enzyme E2 N)
- UNG (uracil DNA glycosylase)
- VIPR1 (vasoactive intestinal peptide receptor 1)
- WT1 (WT1 transcription factor)
- XYLT2 (xylosyltransferase 2)
- YWHAG (tyrosine 3-monooxygenase/tryptophan 5-monooxygenase activation protein gamma)
- YWHAQ (tyrosine 3-monooxygenase/tryptophan 5-monooxygenase activation protein theta)
- ZFPM1 (zinc finger protein, FOG family member 1)
